GO term: bombesin receptor activity
Species: Sus scrofa
Database: Gene Ontology annotations
Description: Combining with bombesin to initiate a change in cell activity.
Identifier: GO:0004946
Parent terms: is a neuropeptide receptor activity
Aspect: molecular function
Evidence codes: IEA electronic annotation

Genes annotated directly (2):
- BRS3 (bombesin receptor subtype 3): enables, IEA
- NMBR (neuromedin B receptor): enables, IEA
